Organism: Candida dubliniensis CD36
Source: Gene Ontology annotations
Aspect: molecular function
Evidence codes: IEA electronic annotation

Genes annotated directly (1):
- STT3 (dolichyl-diphosphooligosaccharide--protein glycosyltransferase subunit): enables, IEA

GO term: oligosaccharyl transferase activity
Catalysis of the transfer of a oligosaccharyl group to an acceptor molecule, typically another carbohydrate or a lipid.
Identifier: GO:0004576
Synonyms: oligosaccharide transferase activity
Parent terms: is a hexosyltransferase activity
Child terms with annotated genes: dolichyl-diphosphooligosaccharide-protein glycotransferase activity (1)
